# polyamine transmembrane transport

Organism: Homo sapiens
Source: Gene Ontology annotations
Aspect: biological process
Evidence codes: IBA biological aspect of ancestor; IDA direct assay; IEA electronic annotation; IMP mutant phenotype

The process in which a polyamine macromolecule is transported across a membrane.

Genes annotated directly (6):
- ATP13A2 (ATPase cation transporting 13A2): involved in, IDA PMID:23205587; IBA
- ATP13A3 (ATPase 13A3): involved in, IBA
- ATP13A4 (ATPase 13A4): involved in, IMP PMID:37371498; IBA
- ATP13A5 (ATPase 13A5): involved in, IBA
- SLC18B1 (solute carrier family 18 member B1): involved in, IEA
- SLC45A4 (solute carrier family 45 member 4): involved in, IEA

Further genes annotated to more specific terms (4):
SLC22A16, SLC22A3, SLC22A1, SLC22A2

Identifier: GO:1902047
Parent terms: is a polyamine transport; is a transmembrane transport
Child terms with annotated genes: spermine transmembrane transport (2); spermidine transmembrane transport (5)
